Organism: Homo sapiens
Source: Harmonizome dataset Roadmap Epigenomics Histone Modification Site Profiles
Set type: histone modification site profile
Association: gene-histone modification site profile associations by modification of histone near gene in cell or tissue
Measurement: histone DNA-binding by ChIP-seq

Genes (17):
SNORD116-5, SLC25A51P1, OR10H4, LOC100506122, MIR379, PCDH17, ZNF501, ROCK1P1, GIMAP4, LOC284379, SLC25A2, ZNF679, POM121L12, LOC1720, OR10AD1, NPAP1, TMEM255B

Gene list: H3K9me3_CD4+ CD25- IL17+ PMA-Ionomcyin stimulated Th17 Primary Cells
